microRNA set: maintenance of synapse structure (GO:0099558)
Species: Mus musculus
Database: miEAA, GO Annotations indirect mature

microRNAs (79):
- mmu-miR-10a-5p
- mmu-miR-10b-5p
- mmu-miR-1187
- mmu-miR-1195
- mmu-miR-1198-5p
- mmu-miR-1199-5p
- mmu-miR-124-3p
- mmu-miR-129-5p
- mmu-miR-136-5p
- mmu-miR-139-3p
- mmu-miR-142a-5p
- mmu-miR-149-5p
- mmu-miR-15a-5p
- mmu-miR-181a-5p
- mmu-miR-194-5p
- mmu-miR-1946a
- mmu-miR-1955-5p
- mmu-miR-1969
- mmu-miR-19b-3p
- mmu-miR-290a-5p
- mmu-miR-292a-5p
- mmu-miR-297a-5p
- mmu-miR-297b-3p
- mmu-miR-297b-5p
- mmu-miR-297c-5p
- mmu-miR-298-5p
- mmu-miR-3074-5p
- mmu-miR-3082-5p
- mmu-miR-3089-5p
- mmu-miR-3090-3p
- mmu-miR-30e-5p
- mmu-miR-3102-5p
- mmu-miR-3113-5p
- mmu-miR-327
- mmu-miR-329-3p
- mmu-miR-335-3p
- mmu-miR-339-5p
- mmu-miR-340-5p
- mmu-miR-342-3p
- mmu-miR-344d-3p
- mmu-miR-344e-3p
- mmu-miR-362-3p
- mmu-miR-362-5p
- mmu-miR-377-3p
- mmu-miR-3967
- mmu-miR-410-3p
- mmu-miR-425-5p
- mmu-miR-466a-3p
- mmu-miR-466a-5p
- mmu-miR-466d-3p
- mmu-miR-466d-5p
- mmu-miR-466e-3p
- mmu-miR-466e-5p
- mmu-miR-466f-3p
- mmu-miR-466i-3p
- mmu-miR-466i-5p
- mmu-miR-466k
- mmu-miR-466l-3p
- mmu-miR-466l-5p
- mmu-miR-466n-3p
- mmu-miR-466p-5p
- mmu-miR-467f
- mmu-miR-467g
- mmu-miR-511-3p
- mmu-miR-5121
- mmu-miR-5135
- mmu-miR-539-5p
- mmu-miR-546
- mmu-miR-592-5p
- mmu-miR-669f-3p
- mmu-miR-669m-3p
- mmu-miR-669n
- mmu-miR-691
- mmu-miR-706
- mmu-miR-709
- mmu-miR-743a-3p
- mmu-miR-743b-3p
- mmu-miR-758-3p
- mmu-miR-876-5p
